regulation of tyrosine phosphorylation of STAT protein (GO:0042509)
Homo sapiens, miEAA, GO Annotations indirect mature

microRNAs (38):
hsa-miR-103b, hsa-miR-106b-5p, hsa-miR-10a-5p, hsa-miR-125a-3p, hsa-miR-130a-3p, hsa-miR-130b-3p, hsa-miR-148a-3p, hsa-miR-148b-3p, hsa-miR-152-3p, hsa-miR-16-5p, hsa-miR-17-5p, hsa-miR-19a-3p, hsa-miR-19b-3p, hsa-miR-20a-5p, hsa-miR-20b-5p, hsa-miR-216a-5p, hsa-miR-301a-3p, hsa-miR-301b-3p, hsa-miR-3614-3p, hsa-miR-3666, hsa-miR-378a-5p, hsa-miR-3934-5p, hsa-miR-4284, hsa-miR-4295, hsa-miR-454-3p,
hsa-miR-4705, hsa-miR-4777-3p, hsa-miR-519d-3p, hsa-miR-640, hsa-miR-6511a-3p, hsa-miR-6511b-3p, hsa-miR-6736-3p, hsa-miR-6787-3p, hsa-miR-6790-3p, hsa-miR-6821-3p, hsa-miR-6854-5p, hsa-miR-764, hsa-miR-93-5p
